# HP_BROAD_CHIN

Organism: Homo sapiens
Source: MSigDB 2026.2.Hs, Human Phenotype Ontology

Broad chin. Increased width of the midpoint of the mandible (mental protuberance) and overlying soft tissue. [PMID:19125436]

Members (16):
DYRK1A, KDM6B, CTCF, STEEP1, TAF1, GON4L, SLC12A2, STXBP1, EBF3, WAC, ELFN1, BORCS8, SRRM2, KANSL1, LMX1B, GTF3C3

Exact source: HP:0011822
